Disease: epidermolysis bullosa simplex 5A Ogna type
Species: Xenopus laevis
Database: Alliance of Genome Resources disease annotations
Description: An epidermolysis bullosa simplex characterized by skin blisters originating in the deepest areas of the basal cell cytoplasm just above the hemidesmosomes, skin bruising and that has material basis in heterozygous mutation in the PLEC1 gene on chromosome 8q24.
Identifier: DOID:0060736
Synonyms: EBS5A; EBS-O; EBSOG; Ebs-Og; epidermolysis bullosa simplex 1; epidermolysis bullosa simplex Ogna type
Parent terms: is a autosomal dominant disease; is a epidermolysis bullosa simplex
Evidence codes: IEA electronic annotation

Associated genes (2):
- plec.L (plectin L homeolog): implicated via orthology, IEA based on PLEC (Hsa)
- plec.S (plectin S homeolog): implicated via orthology, IEA based on PLEC (Hsa)
